HCFC1 (host cell factor C1) (part 4 of 4)
Homo sapiens, TFLink, small- and large-scale evidence

Targets, continued:
SLC35A4, SLC35A5, SLC35B1, SLC35B2, SLC35B3, SLC35B4, SLC35C1, SLC35D1, SLC35D2, SLC35D4, SLC35E1, SLC35E2A, SLC35E2B, SLC35E3, SLC35E4, SLC35F2, SLC35F5, SLC35F6, SLC35G1, SLC35G6, SLC35H1, SLC36A1, SLC36A4, SLC37A1, SLC37A2,
SLC37A3, SLC38A1, SLC38A10, SLC38A12, SLC38A2, SLC38A3, SLC38A6, SLC38A7, SLC38A8, SLC38A9, SLC39A1, SLC39A10, SLC39A11, SLC39A13, SLC39A14, SLC39A3, SLC39A4, SLC39A6, SLC39A7, SLC39A9, SLC3A2, SLC41A1, SLC41A2, SLC41A3, SLC43A1,
SLC43A2, SLC44A1, SLC44A3, SLC45A4, SLC46A1, SLC46A3, SLC48A1, SLC49A4, SLC4A1AP, SLC4A2, SLC4A5, SLC4A7, SLC4A8, SLC50A1, SLC52A2, SLC5A11, SLC5A3, SLC5A5, SLC5A6, SLC60A1, SLC60A2, SLC61A1, SLC66A1, SLC66A2, SLC66A3,
SLC67A2, SLC68A1, SLC6A19, SLC6A20, SLC6A4, SLC6A6, SLC6A9, SLC71A1, SLC71A2, SLC71A3P, SLC75A1, SLC7A1, SLC7A11, SLC7A2, SLC7A5, SLC7A6, SLC7A6OS, SLC7A7, SLC8A2, SLC8B1, SLC9A1, SLC9A5, SLC9A6, SLC9A7, SLC9A8,
SLC9B1, SLC9D1, SLCO3A1, SLCO4A1, SLF1, SLF2, SLFN11, SLFN12L, SLFN13, SLFN5, SLIRP, SLIRP-OT1, SLIT3, SLITRK5, SLK, SLMAP, SLTM, SLU7, SLX4, SLX4IP, SLX9, SMAD2, SMAD3, SMAD4, SMAD5,
SMAD6, SMAD7, SMAGP, SMAP1, SMAP2, SMARCA2, SMARCA4, SMARCA5, SMARCAD1, SMARCAL1, SMARCB1, SMARCC1, SMARCC2, SMARCD1, SMARCD2, SMARCD3, SMARCE1, SMC1A, SMC2, SMC3, SMC4, SMC5, SMC6, SMCHD1, SMCO4,
SMCR8, SMDT1, SMG1, SMG5, SMG6, SMG7, SMG8, SMG9, SMIM1, SMIM10, SMIM10L1, SMIM10L2A, SMIM10L2B, SMIM12, SMIM13, SMIM14, SMIM15, SMIM19, SMIM20, SMIM26, SMIM29, SMIM30, SMIM5, SMIM7, SMIM8,
SMKR1, SMNDC1, SMO, SMPD1, SMPD2, SMPD3, SMPD4, SMPDL3A, SMS, SMTN, SMU1, SMUG1, SMURF1, SMURF2, SMYD2, SMYD3, SMYD4, SMYD5, SNAI1, SNAI3, SNAP23, SNAP25, SNAP29, SNAP47, SNAPC1,
SNAPC2, SNAPC3, SNAPC4, SNAPC5, SNAPIN, SND1, SNF8, SNIP1, SNN, SNRK, SNRNP200, SNRNP25, SNRNP27, SNRNP35, SNRNP40, SNRNP48, SNRNP70, SNRPA, SNRPA1, SNRPB, SNRPB2, SNRPC, SNRPD1, SNRPD2, SNRPD3,
SNRPE, SNRPF, SNRPG, SNTA1, SNTB2, SNU13, SNUPN, SNURF, SNW1, SNX1, SNX10, SNX11, SNX12, SNX13, SNX14, SNX15, SNX16, SNX17, SNX18, SNX19, SNX2, SNX20, SNX21, SNX22, SNX24,
SNX25, SNX27, SNX29, SNX3, SNX30, SNX32, SNX33, SNX4, SNX5, SNX6, SNX7, SNX8, SNX9, SOAT1, SOCS1, SOCS2, SOCS3, SOCS4, SOCS5, SOCS6, SOCS7, SOD1, SOD2, SOHLH2, SON,
SORBS1, SORD, SORL1, SORT1, SOS1, SOS2, SOST, SOWAHB, SOWAHC, SOX12, SOX13, SOX18, SOX30, SOX6, SOX7, SOX9, SP1, SP100, SP110, SP140L, SP2, SP3, SP4, SP5, SP7,
SP8, SPA17, SPACA5, SPACA6, SPACA9, SPACDR, SPAG1, SPAG16, SPAG17, SPAG4, SPAG5, SPAG7, SPAG8, SPAG9, SPART, SPAST, SPATA1, SPATA17, SPATA2, SPATA20, SPATA24, SPATA2L, SPATA3, SPATA32, SPATA33,
SPATA4, SPATA6, SPATA7, SPATC1, SPATC1L, SPATS2, SPC24, SPC25, SPCS1, SPCS2, SPCS3, SPDL1, SPDYC, SPECC1, SPECC1L, SPEF1, SPEF2, SPEN, SPESP1, SPG11, SPG21, SPG7, SPHK2, SPI1, SPIB,
SPICE1, SPIDR, SPIN1, SPIN2B, SPIN3, SPIN4, SPINDOC, SPINT1, SPINT2, SPIRE1, SPIRE2, SPMAP2L, SPMIP4, SPN, SPNS1, SPNS2, SPOCD1, SPOP, SPOPL, SPOUT1, SPPL2A, SPPL2B, SPPL3, SPR, SPRED1,
SPRED2, SPRED3, SPRING, SPRTN, SPRY1, SPRY2, SPRY4, SPRYD3, SPRYD4, SPRYD7, SPSB2, SPSB3, SPTAN1, SPTBN1, SPTBN4, SPTBN5, SPTLC1, SPTLC2, SPTSSA, SPTSSB, SPTY2D1, SQLE, SQSTM1, SRA1, SRARP,
SRBD1, SRC, SRCAP, SRCIN1, SRD5A1, SRD5A3, SREBF1, SREBF2, SREK1, SREK1IP1, SRF, SRFBP1, SRGAP1, SRGAP2, SRGAP2C, SRGAP3, SRGN, SRI, SRM, SRP14, SRP19, SRP54, SRP68, SRP72, SRP9,
SRPK1, SRPRA, SRPRB, SRR, SRRD, SRRM1, SRRM2, SRRM3, SRRM5, SRRT, SRSF1, SRSF10, SRSF11, SRSF2, SRSF3, SRSF4, SRSF5, SRSF6, SRSF7, SRSF8, SRSF9, SRXN1, SS18, SS18L1, SS18L2,
SSB, SSBP1, SSBP2, SSBP3, SSBP4, SSC5D, SSH1, SSH2, SSH3, SSMEM1, SSNA1, SSR1, SSR2, SSR3, SSR4, SSRP1, SSTR2, SSTR5, SSU72, SSX1, SSX2IP, ST13, ST14, ST20, ST3GAL1,
ST3GAL2, ST3GAL3, ST3GAL4, ST3GAL5, ST3GAL6, ST6GAL1, ST6GALNAC4, ST6GALNAC6, ST7, ST7L, ST8SIA4, STAG1, STAG2, STAM, STAM2, STAMBP, STAP2, STARD10, STARD3, STARD3NL, STARD4, STARD5, STARD6, STARD7, STARD9,
STAT1, STAT2, STAT3, STAT5A, STAT5B, STAU1, STAU2, STC2, STEAP1, STEAP1B, STEAP3, STEEP1, STIL, STIM1, STIM2, STIMATE, STIMATE-MUSTN1, STIP1, STK10, STK11, STK11IP, STK16, STK17A, STK17B, STK25,
STK26, STK3, STK32B, STK32C, STK33, STK35, STK36, STK38, STK38L, STK4, STK40, STKLD1, STMN1, STMN3, STMP1, STN1, STOM, STOML1, STOML2, STON2, STOX1, STPG1, STPG2, STRADA, STRADB,
STRAP, STRBP, STRIP1, STRIP2, STRN, STRN3, STRN4, STT3A, STT3B, STUB1, STUM, STX10, STX11, STX12, STX16, STX16-NPEPL1, STX17, STX18, STX1A, STX2, STX4, STX5, STX6, STX7, STX8,
STXBP1, STXBP2, STXBP3, STXBP4, STXBP5, STYK1, STYX, STYXL1, SUB1, SUCLA2, SUCLG1, SUCLG2, SUCO, SUDS3, SUFU, SUGCT, SUGP1, SUGP2, SUGT1, SULF2, SULT6B1, SUMF1, SUMF2, SUMO1, SUMO2,
SUMO3, SUN1, SUN2, SUN5, SUOX, SUPT16H, SUPT20H, SUPT3H, SUPT4H1, SUPT5H, SUPT6H, SUPT7L, SUPV3L1, SURF1, SURF2, SURF4, SURF6, SUSD1, SUSD3, SUSD6, SUV39H1, SUV39H2, SUZ12, SVBP, SVIL,
SVIP, SVOP, SWAP70, SWI5, SWSAP1, SWT1, SYAP1, SYBU, SYCE2, SYCE3, SYCN, SYCP2, SYCP2L, SYDE1, SYDE2, SYF2, SYK, SYMPK, SYN1, SYNCRIP, SYNE2, SYNGAP1, SYNGR2, SYNGR3, SYNGR4,
SYNJ1, SYNJ2, SYNJ2BP, SYNJ2BP-COX16, SYNM, SYNRG, SYP, SYPL1, SYS1, SYS1-DBNDD2, SYT11, SYT12, SYT17, SYT3, SYT5, SYT7, SYTL1, SYVN1, SZRD1, SZT2, TAB1, TAB2, TAB3, TACC2, TACC3,
TACO1, TADA1, TADA2B, TADA3, TAF1, TAF10, TAF11, TAF12, TAF13, TAF15, TAF1A, TAF1B, TAF1C, TAF1D, TAF2, TAF3, TAF4, TAF4B, TAF5, TAF5L, TAF6, TAF6L, TAF7, TAF8, TAF9,
TAF9B, TAFA2, TAFA3, TAFAZZIN, TAGLN2, TAL1, TALDO1, TAMALIN, TAMM41, TANC1, TANGO2, TANGO6, TANK, TAOK1, TAOK2, TAOK3, TAP1, TAP2, TAPBP, TAPBPL, TAPT1, TARBP1, TARBP2, TARDBP, TARS1,
TARS2, TARS3, TAS1R1, TAS1R3, TAS2R14, TASOR, TASOR2, TASP1, TATDN1, TATDN2, TATDN3, TAX1BP1, TAX1BP3, TBC1D1, TBC1D10A, TBC1D10B, TBC1D10C, TBC1D12, TBC1D13, TBC1D14, TBC1D15, TBC1D16, TBC1D17, TBC1D19, TBC1D2,
TBC1D20, TBC1D22A, TBC1D22B, TBC1D23, TBC1D24, TBC1D25, TBC1D2B, TBC1D30, TBC1D31, TBC1D32, TBC1D4, TBC1D5, TBC1D7, TBC1D8, TBC1D8B, TBC1D9B, TBCA, TBCB, TBCC, TBCCD1, TBCD, TBCE, TBCEL, TBCK, TBK1,
TBL1X, TBL2, TBL3, TBP, TBPL1, TBX1, TBX10, TBX18, TBX2, TBX21, TBX3, TBX4, TBX6, TBXA2R, TBXAS1, TCAF1, TCAF2C, TCAIM, TCEA1, TCEA2, TCEAL4, TCEANC, TCEANC2, TCERG1, TCF12,
TCF15, TCF19, TCF25, TCF3, TCF4, TCF7, TCF7L2, TCFL5, TCHP, TCIRG1, TCN2, TCOF1, TCP1, TCP11L1, TCP11L2, TCTA, TCTN1, TCTN2, TCTN3, TDG, TDO2, TDP1, TDP2, TDRD3, TDRD7,
TDRD9, TDRKH, TEAD1, TEAD2, TEAD3, TEAD4, TEC, TECPR1, TECPR2, TECR, TEDC1, TEDC2, TEF, TEFM, TELO2, TEN1, TENT2, TENT4A, TENT4B, TENT5A, TENT5B, TENT5C, TEP1, TEPSIN, TERF1,
TERF2, TERF2IP, TERT, TES, TESC, TESK1, TESK2, TESMIN, TESPA1, TET1, TET3, TEX10, TEX14, TEX15, TEX19, TEX2, TEX22, TEX261, TEX264, TEX30, TEX38, TEX9, TFAM, TFAP2A, TFAP4,
TFB1M, TFB2M, TFCP2, TFDP1, TFDP2, TFE3, TFEB, TFG, TFIP11, TFPT, TFR2, TFRC, TGDS, TGFA, TGFB1, TGFBR2, TGFBRAP1, TGIF1, TGIF2, TGIF2-RAB5IF, TGM1, TGM2, TGOLN2, TGS1, THADA,
THAP1, THAP10, THAP11, THAP12, THAP2, THAP3, THAP4, THAP5, THAP6, THAP7, THAP8, THAP9, THBS1, THBS3, THBS4, THEM4, THEM6, THEMIS2, THG1L, THNSL1, THOC1, THOC2, THOC3, THOC5, THOC6,
THOC7, THOP1, THRA, THRAP3, THRB, THSD4, THSD8, THTPA, THUMPD1, THUMPD2, THUMPD3, THYN1, TIA1, TIAL1, TICAM1, TICAM2, TICRR, TIFA, TIGAR, TIGD1, TIGD2, TIGD3, TIGD4, TIGD5, TIGD6,
TIGD7, TIMCC, TIMELESS, TIMM10, TIMM10B, TIMM13, TIMM17A, TIMM17B, TIMM21, TIMM22, TIMM23, TIMM23B, TIMM29, TIMM44, TIMM50, TIMM8A, TIMM8B, TIMM9, TIMMDC1, TIMP1, TIMP3, TINAGL1, TINCR, TINF2, TIPARP,
TIPE1, TIPE2, TIPIN, TIPRL, TIRAP, TJAP1, TJP1, TJP2, TJP3, TK1, TK2, TKFC, TKT, TLCD1, TLCD2, TLCD3A, TLCD3B, TLCD4, TLCD4-RWDD3, TLCD5, TLDC2, TLE2, TLE3, TLE4, TLE6,
TLK2, TLL2, TLN1, TLN2, TLNRD1, TLR5, TLX3, TM2D1, TM2D2, TM2D3, TM4SF19, TM4SF5, TM6SF1, TM7SF2, TM7SF3, TM9SF1, TM9SF2, TM9SF3, TM9SF4, TMA16, TMA7, TMBIM1, TMBIM4, TMBIM6, TMC4,
TMC6, TMC7, TMC8, TMCC1, TMCC2, TMCO1, TMCO4, TMCO6, TMED1, TMED10, TMED2, TMED3, TMED4, TMED5, TMED7, TMED8, TMED9, TMEM101, TMEM102, TMEM106A, TMEM106B, TMEM106C, TMEM107, TMEM109, TMEM11,
TMEM115, TMEM116, TMEM117, TMEM120A, TMEM120B, TMEM121, TMEM126A, TMEM126B, TMEM127, TMEM128, TMEM129, TMEM131, TMEM131L, TMEM132A, TMEM134, TMEM135, TMEM138, TMEM140, TMEM141, TMEM143, TMEM145, TMEM147, TMEM14A, TMEM14B, TMEM14C,
TMEM150A, TMEM150B, TMEM160, TMEM161A, TMEM161B, TMEM164, TMEM165, TMEM167A, TMEM167B, TMEM168, TMEM169, TMEM17, TMEM170A, TMEM170B, TMEM175, TMEM177, TMEM179B, TMEM18, TMEM181, TMEM182, TMEM183A, TMEM184B, TMEM184C, TMEM185A, TMEM185B,
TMEM186, TMEM187, TMEM191C, TMEM198, TMEM200A, TMEM200B, TMEM201, TMEM203, TMEM205, TMEM208, TMEM209, TMEM214, TMEM216, TMEM217, TMEM218, TMEM219, TMEM221, TMEM222, TMEM223, TMEM230, TMEM231, TMEM232, TMEM234, TMEM237, TMEM238,
TMEM242, TMEM243, TMEM245, TMEM247, TMEM248, TMEM25, TMEM250, TMEM254, TMEM256, TMEM256-PLSCR3, TMEM258, TMEM259, TMEM260, TMEM263, TMEM267, TMEM268, TMEM33, TMEM35B, TMEM38A, TMEM38B, TMEM39A, TMEM39B, TMEM41A, TMEM41B, TMEM42,
TMEM43, TMEM44, TMEM45A, TMEM50A, TMEM50B, TMEM51, TMEM52, TMEM53, TMEM54, TMEM59, TMEM60, TMEM62, TMEM63A, TMEM63B, TMEM65, TMEM67, TMEM68, TMEM69, TMEM70, TMEM74, TMEM74B, TMEM79, TMEM80, TMEM82, TMEM87A,
TMEM87B, TMEM8B, TMEM9, TMEM91, TMEM92, TMEM94, TMEM95, TMEM97, TMEM9B, TMF1, TMIE, TMIGD2, TMLHE, TMOD2, TMOD3, TMPO, TMPPE, TMPRSS13, TMPRSS4, TMPRSS6, TMPRSS9, TMSB10, TMSB15A, TMSB15B, TMSB4X,
TMT1B, TMTC1, TMTC2, TMTC3, TMTC4, TMUB1, TMUB2, TMX1, TMX2, TMX3, TMX4, TNF, TNFAIP1, TNFAIP2, TNFAIP3, TNFAIP8, TNFRSF10A, TNFRSF10B, TNFRSF10C, TNFRSF10D, TNFRSF13B, TNFRSF13C, TNFRSF14, TNFRSF18, TNFRSF1A,
TNFRSF1B, TNFRSF21, TNFRSF4, TNFRSF6B, TNFSF12, TNFSF13, TNFSF14, TNFSF9, TNIK, TNIP1, TNIP2, TNK1, TNK2, TNKS, TNKS2, TNNC1, TNNC2, TNNI2, TNNI3, TNNI3K, TNPO1, TNPO2, TNPO3, TNRC18, TNRC6A,
TNRC6B, TNRC6C, TNS2, TOB1, TOB2, TOE1, TOGARAM1, TOLLIP, TOM1, TOM1L2, TOMM20, TOMM20L, TOMM22, TOMM34, TOMM40, TOMM40L, TOMM5, TOMM6, TOMM7, TOMM70, TONSL, TOP1, TOP1MT, TOP2A, TOP2B,
TOP3A, TOP3B, TOP6BL, TOPBP1, TOPORS, TOR1A, TOR1AIP1, TOR1AIP2, TOR1B, TOR2A, TOR3A, TOR4A, TOX, TOX4, TP53, TP53BP1, TP53BP2, TP53I13, TP53I3, TP53INP1, TP53INP2, TP53RK, TP53TG5, TP73, TPCN1,
TPCN2, TPD52, TPD52L1, TPD52L2, TPGS1, TPGS2, TPH2, TPI1, TPK1, TPM1, TPM2, TPM3, TPM4, TPMT, TPP1, TPP2, TPPP3, TPR, TPRA1, TPRG1L, TPRKB, TPRN, TPST1, TPST2, TPT1,
TPX2, TRA2A, TRA2B, TRABD, TRABD2A, TRABD2B, TRADD, TRAF1, TRAF2, TRAF3, TRAF3IP2, TRAF3IP3, TRAF4, TRAF6, TRAF7, TRAFD1, TRAIP, TRAK1, TRAK2, TRAM1, TRAM2, TRAP1, TRAPPC1, TRAPPC10, TRAPPC11,
TRAPPC12, TRAPPC13, TRAPPC14, TRAPPC2, TRAPPC2B, TRAPPC2L, TRAPPC3, TRAPPC4, TRAPPC5, TRAPPC6A, TRAPPC6B, TRAPPC8, TRAPPC9, TRAV36DV7, TRDMT1, TRDV2, TRDV3, TRERF1, TREX1, TREX2, TRGV1, TRIAP1, TRIB1, TRIB2, TRIB3,
TRIM11, TRIM13, TRIM14, TRIM16, TRIM16L, TRIM21, TRIM23, TRIM24, TRIM25, TRIM26, TRIM27, TRIM28, TRIM29, TRIM3, TRIM32, TRIM33, TRIM34, TRIM35, TRIM36, TRIM37, TRIM38, TRIM39, TRIM4, TRIM41, TRIM44,
TRIM45, TRIM46, TRIM47, TRIM52, TRIM56, TRIM58, TRIM59, TRIM61, TRIM62, TRIM63, TRIM65, TRIM66, TRIM67, TRIM68, TRIM69, TRIM7, TRIM71, TRIM8, TRIO, TRIP10, TRIP11, TRIP12, TRIP13, TRIP4, TRIP6,
TRIR, TRIT1, TRMO, TRMT1, TRMT10A, TRMT10B, TRMT10C, TRMT11, TRMT112, TRMT13, TRMT1L, TRMT2A, TRMT44, TRMT5, TRMT6, TRMT61A, TRMT61B, TRMU, TRNAU1AP, TRNP1, TRNT1, TROAP, TRPC1, TRPC4AP, TRPC7,
TRPM4, TRPM7, TRPT1, TRPV2, TRPV3, TRUB1, TRUB2, TSACC, TSC1, TSC2, TSC22D1, TSC22D2, TSC22D3, TSC22D4, TSEN15, TSEN2, TSEN34, TSEN54, TSFM, TSG101, TSGA10, TSHR, TSHZ1, TSHZ2, TSKU,
TSLIG1, TSLIG2, TSLIG3A, TSLIG3B, TSLIG3C, TSN, TSNARE1, TSNAX, TSNAX-DISC1, TSNAXIP1, TSPAN10, TSPAN12, TSPAN13, TSPAN14, TSPAN15, TSPAN16, TSPAN17, TSPAN19, TSPAN31, TSPAN33, TSPAN4, TSPAN7, TSPAN9, TSPOAP1, TSPYL1,
TSPYL2, TSPYL4, TSPYL5, TSR1, TSR2, TSR3, TSSC4, TSSK3, TSSK6, TST, TSTD1, TSTD2, TSTD3P, TTBK1, TTBK2, TTC1, TTC12, TTC13, TTC14, TTC16, TTC17, TTC19, TTC21A, TTC21B, TTC22,
TTC23, TTC23L, TTC27, TTC3, TTC31, TTC32, TTC33, TTC34, TTC38, TTC39A, TTC39B, TTC4, TTC5, TTC6, TTC7A, TTC8, TTC9, TTC9B, TTC9C, TTF1, TTF2, TTI1, TTI2, TTK, TTL,
TTLL1, TTLL10, TTLL11, TTLL12, TTLL13, TTLL4, TTLL5, TTLL6, TTLL7, TTLL9, TTPAL, TTYH2, TTYH3, TUBA1B, TUBA1C, TUBA4A, TUBA4B, TUBB, TUBB2A, TUBB3, TUBB4A, TUBB4B, TUBB8, TUBD1, TUBE1,
TUBG1, TUBG2, TUBGCP2, TUBGCP3, TUBGCP4, TUBGCP5, TUBGCP6, TUFM, TUFT1, TULP2, TULP3, TULP4, TUSC1, TUSC2, TUT1, TUT4, TUT7, TVP23B, TVP23C, TWF1, TWF2, TWNK, TWSG1, TXLNA, TXLNG,
TXN, TXN2, TXNDC11, TXNDC12, TXNDC15, TXNDC16, TXNDC17, TXNDC5, TXNDC9, TXNIP, TXNL1, TXNL4A, TXNL4B, TXNRD1, TXNRD2, TXNRD3, TYK2, TYMP, TYMS, TYRO3, TYROBP, TYSND1, TYW1, TYW1B, TYW2,
TYW3, TYW5, TZMP1, U2AF1, U2AF1L4, U2AF2, U2SURP, UACA, UAP1, UAP1L1, UBA1, UBA2, UBA3, UBA5, UBA52, UBA6, UBA7, UBAC1, UBAC2, UBALD1, UBALD2, UBAP1, UBAP2, UBAP2L, UBB,
UBC, UBE2A, UBE2B, UBE2C, UBE2D1, UBE2D2, UBE2D3, UBE2D4, UBE2E1, UBE2E2, UBE2E3, UBE2F, UBE2F-SCLY, UBE2G1, UBE2G2, UBE2H, UBE2I, UBE2J1, UBE2J2, UBE2K, UBE2L3, UBE2L6, UBE2M, UBE2N, UBE2O,
UBE2Q1, UBE2Q2, UBE2R2, UBE2S, UBE2T, UBE2V1, UBE2V2, UBE2W, UBE2Z, UBE3A, UBE3B, UBE3C, UBE3D, UBE4A, UBE4B, UBFD1, UBIAD1, UBL3, UBL4A, UBL5, UBL7, UBLCP1, UBN1, UBN2, UBOX5,
UBP1, UBQLN1, UBQLN2, UBQLN4, UBR1, UBR2, UBR3, UBR4, UBR5, UBR7, UBTD1, UBTD2, UBTF, UBXN1, UBXN10, UBXN11, UBXN2A, UBXN2B, UBXN4, UBXN6, UBXN7, UBXN8, UCHL3, UCHL5, UCK1,
UCKL1, UCP2, UEVLD, UFC1, UFD1, UFL1, UFM1, UFSP1, UFSP2, UGCG, UGDH, UGGT1, UGGT2, UGP2, UHMK1, UHRF1, UHRF2, UIMC1, ULBP1, ULBP2, ULBP3, ULK1, ULK2, ULK3, ULK4,
UMAD1, UMODL1, UMPS, UNC119, UNC119B, UNC13A, UNC13B, UNC13D, UNC45A, UNC50, UNC5B, UNC5CL, UNC79, UNC80, UNC93A, UNC93B1, UNG, UNK, UPF1, UPF2, UPF3A, UPF3B, UPK2, UPK3BL1, UPP1,
UPP2, UPRT, UQCC1, UQCC2, UQCC3, UQCC4, UQCC5, UQCC6, UQCR10, UQCR11, UQCRB, UQCRC1, UQCRC2, UQCRH, UQCRQ, URB1, URB2, URGCP, URGCP-MRPS24, URI1, URM1, UROD, UROS, USB1, USE1,
USF1, USF2, USF3, USH1C, USH1G, USHBP1, USO1, USP1, USP10, USP11, USP12, USP14, USP15, USP16, USP19, USP2, USP20, USP21, USP22, USP24, USP25, USP27X, USP28, USP3, USP30,
USP31, USP32, USP33, USP34, USP35, USP36, USP37, USP38, USP39, USP4, USP40, USP42, USP43, USP45, USP46, USP47, USP48, USP49, USP5, USP51, USP53, USP54, USP6NL, USP7, USP8,
USP9X, USPL1, UST, UTP11, UTP14A, UTP15, UTP18, UTP20, UTP23, UTP25, UTP3, UTP4, UTP6, UTS2B, UVRAG, UVSSA, UXS1, UXT, VAC14, VAMP1, VAMP2, VAMP3, VAMP4, VAMP5, VAMP7,
VAMP8, VANGL1, VANGL2, VAPA, VAPB, VARS1, VARS2, VASN, VASP, VAT1, VAV1, VAV2, VAX2, VCF1, VCF2, VCL, VCP, VCPIP1, VCPKMT, VDAC1, VDAC2, VDAC3, VEGFA, VEGFB, VENTX,
VEZF1, VEZT, VGF, VHL, VIL1, VILL, VIM, VIPAS39, VIRMA, VKORC1, VMA12, VMA21, VMA22, VMAC, VMP1, VNN2, VOPP1, VPS11, VPS13A, VPS13B, VPS13C, VPS13D, VPS16, VPS18, VPS25,
VPS26A, VPS26B, VPS26C, VPS28, VPS29, VPS33A, VPS33B, VPS35, VPS35L, VPS36, VPS37A, VPS37B, VPS37C, VPS37D, VPS39, VPS41, VPS45, VPS4A, VPS4B, VPS50, VPS51, VPS52, VPS53, VPS54, VPS72,
VPS8, VPS9D1, VRK1, VRK2, VRK3, VRTN, VSIG10, VSIG10L, VSIG8, VSIR, VSNL1, VSTM2L, VSTM4, VTA1, VTI1A, VTI1B, VTN, VWA1, VWA5A, VWA5B2, VWA7, VWA8, VWC2L, VWDE, WAC,
WAPL, WARS1, WARS2, WAS, WASF1, WASF2, WASHC2A, WASHC2C, WASHC3, WASHC4, WASHC5, WASL, WBP1, WBP11, WBP1L, WBP2, WBP2NL, WBP4, WDCP, WDFY1, WDFY2, WDFY3, WDFY4, WDHD1, WDPCP,
WDR1, WDR11, WDR12, WDR13, WDR17, WDR18, WDR19, WDR20, WDR24, WDR25, WDR26, WDR27, WDR3, WDR31, WDR33, WDR35, WDR36, WDR37, WDR38, WDR4, WDR41, WDR43, WDR44, WDR45, WDR45B,
WDR46, WDR47, WDR48, WDR5, WDR53, WDR54, WDR55, WDR59, WDR5B, WDR6, WDR62, WDR7, WDR70, WDR73, WDR74, WDR75, WDR76, WDR77, WDR81, WDR82, WDR83, WDR83OS, WDR87, WDR89, WDR90,
WDR91, WDR93, WDR97, WDSUB1, WDTC1, WEE1, WFDC10A, WFDC3, WFIKKN1, WFS1, WHAMM, WHR1, WHRN, WIPF2, WIPI1, WIPI2, WIZ, WNK1, WNK3, WNK4, WNT1, WNT10A, WNT2B, WNT3, WNT7B,
WNT9B, WRAP53, WRAP73, WRN, WRNIP1, WSB1, WSB2, WSCD2, WT1, WTAP, WWC1, WWC2, WWC3, WWOX, WWP1, WWP2, WWTR1, XAB2, XBP1, XIAP, XK, XKR6, XKR9, XKRX, XPA,
XPC, XPNPEP1, XPNPEP3, XPO1, XPO4, XPO5, XPO6, XPO7, XPOT, XPR1, XRCC1, XRCC2, XRCC3, XRCC4, XRCC5, XRCC6, XRN1, XRN2, XRRA1, XTBD1, XXYLT1, XYLB, XYLT1, XYLT2, YAE1,
YAF2, YAP1, YARS1, YARS2, YBEY, YBX1, YBX2, YBX3, YDJC, YEATS2, YEATS4, YES1, YIF1A, YIF1B, YIPF1, YIPF2, YIPF3, YIPF4, YIPF5, YIPF6, YIPF7, YJU2, YJU2B, YKT6, YLPM1,
YME1L1, YOD1, YPEL1, YPEL2, YPEL3, YPEL5, YRDC, YTHDC1, YTHDC2, YTHDF1, YTHDF2, YTHDF3, YWHAB, YWHAE, YWHAG, YWHAH, YWHAQ, YWHAZ, YY1, YY1AP1, ZAR1L, ZBBX, ZBED1, ZBED11, ZBED3,
ZBED4, ZBED5, ZBED6, ZBED8, ZBED8L, ZBP1, ZBTB1, ZBTB10, ZBTB11, ZBTB12, ZBTB14, ZBTB17, ZBTB18, ZBTB2, ZBTB20, ZBTB21, ZBTB22, ZBTB24, ZBTB25, ZBTB26, ZBTB3, ZBTB32, ZBTB33, ZBTB34, ZBTB35,
ZBTB37, ZBTB39, ZBTB4, ZBTB40, ZBTB41, ZBTB42, ZBTB43, ZBTB44, ZBTB45, ZBTB46, ZBTB47, ZBTB48, ZBTB49, ZBTB5, ZBTB6, ZBTB7A, ZBTB7B, ZBTB8A, ZBTB8B, ZBTB9, ZC2HC1A, ZC2HC1C, ZC3H10, ZC3H11A, ZC3H11D,
ZC3H12A, ZC3H12C, ZC3H12D, ZC3H13, ZC3H14, ZC3H15, ZC3H18, ZC3H3, ZC3H4, ZC3H6, ZC3H7A, ZC3H7B, ZC3H8, ZC3HAV1, ZC3HAV1L, ZC3HC1, ZC4H2, ZCCHC10, ZCCHC14, ZCCHC17, ZCCHC2, ZCCHC24, ZCCHC4, ZCCHC7, ZCCHC8,
ZCCHC9, ZCRB1, ZCWPW1, ZCWPW2, ZDHHC1, ZDHHC12, ZDHHC13, ZDHHC14, ZDHHC15, ZDHHC16, ZDHHC17, ZDHHC18, ZDHHC2, ZDHHC20, ZDHHC21, ZDHHC23, ZDHHC24, ZDHHC3, ZDHHC4, ZDHHC5, ZDHHC6, ZDHHC7, ZDHHC8, ZDHHC9, ZEB1,
ZEB2, ZER1, ZFAND1, ZFAND2A, ZFAND2B, ZFAND3, ZFAND4, ZFAND5, ZFAND6, ZFAT, ZFC3H1, ZFHX2, ZFP1, ZFP14, ZFP2, ZFP28, ZFP3, ZFP30, ZFP36, ZFP36L1, ZFP36L2, ZFP37, ZFP41, ZFP62, ZFP64,
ZFP69, ZFP69B, ZFP82, ZFP90, ZFP91, ZFP91-CNTF, ZFPL1, ZFPM1, ZFPM2, ZFR, ZFTA, ZFTRAF1, ZFX, ZFYVE1, ZFYVE16, ZFYVE19, ZFYVE21, ZFYVE26, ZFYVE27, ZFYVE28, ZFYVE9, ZGPAT, ZGRF1, ZHX1, ZHX1-C8orf76,
ZHX2, ZHX3, ZIC1, ZIC2, ZIK1, ZIM2, ZKSCAN1, ZKSCAN2, ZKSCAN3, ZKSCAN4, ZKSCAN5, ZKSCAN7, ZKSCAN8, ZMAT1, ZMAT2, ZMAT3, ZMAT5, ZMIZ1, ZMIZ2, ZMPSTE24, ZMYM1, ZMYM2, ZMYM3, ZMYM4, ZMYM5,
ZMYM6, ZMYND11, ZMYND12, ZMYND15, ZMYND19, ZMYND8, ZNF10, ZNF100, ZNF101, ZNF106, ZNF112, ZNF117, ZNF12, ZNF121, ZNF132, ZNF133, ZNF134, ZNF135, ZNF136, ZNF138, ZNF14, ZNF140, ZNF141, ZNF142, ZNF143,
ZNF146, ZNF148, ZNF154, ZNF155, ZNF16, ZNF160, ZNF165, ZNF169, ZNF17, ZNF174, ZNF175, ZNF177, ZNF18, ZNF180, ZNF181, ZNF182, ZNF184, ZNF185, ZNF189, ZNF19, ZNF195, ZNF197, ZNF2, ZNF20, ZNF200,
ZNF202, ZNF205, ZNF207, ZNF211, ZNF212, ZNF213, ZNF215, ZNF217, ZNF219, ZNF22, ZNF221, ZNF222, ZNF223, ZNF224, ZNF225, ZNF226, ZNF227, ZNF229, ZNF23, ZNF230, ZNF232, ZNF233, ZNF234, ZNF235, ZNF236,
ZNF239, ZNF24, ZNF248, ZNF25, ZNF250, ZNF251, ZNF253, ZNF254, ZNF256, ZNF26, ZNF260, ZNF263, ZNF264, ZNF266, ZNF267, ZNF268, ZNF273, ZNF274, ZNF276, ZNF277, ZNF28, ZNF280A, ZNF280B, ZNF280C, ZNF280D,
ZNF281, ZNF282, ZNF283, ZNF284, ZNF285, ZNF286A, ZNF286B, ZNF287, ZNF292, ZNF296, ZNF3, ZNF30, ZNF300, ZNF302, ZNF304, ZNF311, ZNF316, ZNF317, ZNF318, ZNF319, ZNF32, ZNF320, ZNF321P, ZNF322, ZNF324,
ZNF324B, ZNF326, ZNF329, ZNF331, ZNF333, ZNF334, ZNF335, ZNF337, ZNF33A, ZNF33B, ZNF34, ZNF341, ZNF343, ZNF345, ZNF346, ZNF347, ZNF35, ZNF350, ZNF354A, ZNF354B, ZNF354C, ZNF358, ZNF362, ZNF367, ZNF37A,
ZNF382, ZNF383, ZNF384, ZNF385A, ZNF391, ZNF394, ZNF395, ZNF396, ZNF397, ZNF398, ZNF404, ZNF407, ZNF408, ZNF41, ZNF410, ZNF414, ZNF416, ZNF417, ZNF418, ZNF419, ZNF420, ZNF423, ZNF425, ZNF426, ZNF428,
ZNF429, ZNF430, ZNF431, ZNF432, ZNF433, ZNF436, ZNF438, ZNF44, ZNF440, ZNF441, ZNF442, ZNF443, ZNF444, ZNF445, ZNF446, ZNF449, ZNF45, ZNF451, ZNF460, ZNF461, ZNF462, ZNF467, ZNF468, ZNF470, ZNF471,
ZNF473, ZNF48, ZNF480, ZNF484, ZNF485, ZNF487, ZNF490, ZNF491, ZNF493, ZNF496, ZNF497, ZNF500, ZNF501, ZNF502, ZNF503, ZNF506, ZNF507, ZNF510, ZNF511, ZNF511-PRAP1, ZNF512, ZNF512B, ZNF513, ZNF514, ZNF516,
ZNF517, ZNF518A, ZNF519, ZNF521, ZNF524, ZNF525, ZNF526, ZNF527, ZNF528, ZNF529, ZNF530, ZNF540, ZNF543, ZNF544, ZNF546, ZNF547, ZNF548, ZNF549, ZNF550, ZNF551, ZNF552, ZNF554, ZNF555, ZNF556, ZNF557,
ZNF558, ZNF559, ZNF561, ZNF562, ZNF563, ZNF564, ZNF565, ZNF566, ZNF567, ZNF568, ZNF569, ZNF57, ZNF570, ZNF571, ZNF572, ZNF573, ZNF574, ZNF575, ZNF576, ZNF577, ZNF578, ZNF579, ZNF580, ZNF581, ZNF582,
ZNF583, ZNF584, ZNF585A, ZNF585B, ZNF586, ZNF587, ZNF587B, ZNF589, ZNF592, ZNF593, ZNF594, ZNF596, ZNF597, ZNF598, ZNF599, ZNF600, ZNF605, ZNF606, ZNF607, ZNF609, ZNF610, ZNF611, ZNF613, ZNF614, ZNF615,
ZNF616, ZNF619, ZNF620, ZNF621, ZNF622, ZNF623, ZNF624, ZNF625, ZNF625-ZNF20, ZNF627, ZNF628, ZNF629, ZNF630, ZNF638, ZNF639, ZNF641, ZNF644, ZNF646, ZNF649, ZNF652, ZNF653, ZNF654, ZNF655, ZNF658, ZNF66,
ZNF664, ZNF665, ZNF667, ZNF668, ZNF669, ZNF670, ZNF670-ZNF695, ZNF671, ZNF672, ZNF674, ZNF675, ZNF677, ZNF678, ZNF680, ZNF681, ZNF682, ZNF684, ZNF687, ZNF688, ZNF689, ZNF691, ZNF692, ZNF695, ZNF696, ZNF697,
ZNF699, ZNF7, ZNF70, ZNF700, ZNF701, ZNF703, ZNF706, ZNF707, ZNF708, ZNF709, ZNF71, ZNF710, ZNF711, ZNF713, ZNF714, ZNF717, ZNF718, ZNF721, ZNF724, ZNF726, ZNF736, ZNF74, ZNF740, ZNF746, ZNF747,
ZNF749, ZNF75A, ZNF75D, ZNF76, ZNF761, ZNF763, ZNF764, ZNF765, ZNF766, ZNF768, ZNF77, ZNF770, ZNF771, ZNF772, ZNF773, ZNF774, ZNF775, ZNF776, ZNF778, ZNF780A, ZNF780B, ZNF781, ZNF782, ZNF783, ZNF784,
ZNF785, ZNF786, ZNF787, ZNF789, ZNF79, ZNF790, ZNF791, ZNF792, ZNF793, ZNF799, ZNF8, ZNF800, ZNF805, ZNF808, ZNF81, ZNF813, ZNF814, ZNF816, ZNF821, ZNF823, ZNF827, ZNF829, ZNF83, ZNF830, ZNF835,
ZNF836, ZNF837, ZNF839, ZNF84, ZNF841, ZNF843, ZNF844, ZNF845, ZNF846, ZNF850, ZNF852, ZNF860, ZNF862, ZNF865, ZNF875, ZNF878, ZNF879, ZNF880, ZNF888, ZNF891, ZNF91, ZNF92, ZNF93, ZNFX1, ZNG1A,
ZNG1B, ZNG1C, ZNG1E, ZNHIT1, ZNHIT2, ZNHIT3, ZNHIT6, ZNRD2, ZNRF1, ZNRF2, ZNRF3, ZP3, ZPBP2, ZPR1, ZRANB2, ZRANB3, ZRSR2, ZSCAN10, ZSCAN12, ZSCAN16, ZSCAN18, ZSCAN2, ZSCAN20, ZSCAN21, ZSCAN22,
ZSCAN23, ZSCAN25, ZSCAN26, ZSCAN29, ZSCAN30, ZSCAN31, ZSCAN32, ZSCAN5A, ZSCAN9, ZSWIM1, ZSWIM2, ZSWIM3, ZSWIM4, ZSWIM6, ZSWIM7, ZSWIM8, ZSWIM9, ZUP1, ZW10, ZWILCH, ZWINT, ZXDC, ZYG11A, ZYG11B, ZYX,
ZZEF1, ZZZ3
